# regulation of membrane permeability (GO:0090559)

Organism: Mus musculus
Source: miEAA, GO Annotations indirect mature

microRNAs (13):
mmu-miR-99b-5p, mmu-miR-342-3p, mmu-miR-188-5p, mmu-miR-466l-5p, mmu-miR-223-3p, mmu-miR-466k, mmu-miR-377-3p, mmu-miR-466d-5p, mmu-miR-466i-5p, mmu-miR-15a-5p, mmu-miR-666-3p, mmu-miR-370-3p, mmu-miR-124-3p
